autosomal dominant intellectual developmental disorder 42
Homo sapiens, Rat Genome Database disease ontology annotations

An autosomal dominant intellectual developmental disorder that has material basis in an autosomal dominant mutation of the GNB1 gene on chromosome 1p36.33.

Identifier: DOID:0070072
Synonyms: autosomal dominant mental retardation 42; autosomal dominant non-syndromic intellectual disability 42; GLOBAL DEVELOPMENTAL DELAY-NEURO-OPHTHALMOLOGICAL ABNORMALITIES-SEIZURES-INTELLECTUAL DISABILITY SYNDROME; INTELLECTUAL DISABILITY, AUTOSOMAL DOMINANT 42; MRD42
Parent terms: is a autosomal dominant intellectual developmental disorder
Evidence codes: IAGP association of genotype and phenotype

Genes annotated directly (1):
- GNB1 (G protein subunit beta 1): IAGP from ClinVar; IAGP from OMIM; IAGP from ClinVar PMID:19344873; 4 more
